Transcription: chromatin modification: REST
Caenorhabditis elegans, WormCat

Genes (5):
F28F8.7, rcor-1, spr-1, Y105C5A.1, Y73B3A.13
